amiodarone
Homo sapiens, DSigDB

Evidence: approved drug, PubChem bioassay activity

Targets (45):
- ADORA3 (adenosine A3 receptor): IC50 17.547 uM
- ADRA2A (adrenoceptor alpha 2A): IC50 0.312 uM
- ADRA2B (adrenoceptor alpha 2B): IC50 12.893 uM
- ADRB1 (adrenoceptor beta 1): IC50 43.643 uM
- ADRB3 (adrenoceptor beta 3): IC50 42.349 uM
- BDKRB2 (bradykinin receptor B2): IC50 12.966 uM
- CBX1 (chromobox 1): Potency 44.6684 uM
- CCR2 (C-C motif chemokine receptor 2): IC50 11.086 uM
- CCR4 (C-C motif chemokine receptor 4): IC50 21.773 uM
- CHRM1 (cholinergic receptor muscarinic 1): IC50 2.613 uM
- CHRM2 (cholinergic receptor muscarinic 2): IC50 5.08 uM
- CHRM3 (cholinergic receptor muscarinic 3): IC50 3.201 uM
- CHRM4 (cholinergic receptor muscarinic 4): IC50 3.63 uM
- CHRM5 (cholinergic receptor muscarinic 5): IC50 1.499 uM
- CYP1A2 (cytochrome P450 family 1 subfamily A member 2)
- CYP2C19 (cytochrome P450 family 2 subfamily C member 19)
- CYP2C9 (cytochrome P450 family 2 subfamily C member 9)
- CYP2D6 (cytochrome P450 family 2 subfamily D member 6 (gene/pseudogene)): Potency 31.6228 uM
- DRD1 (dopamine receptor D1): IC50 9.142 uM
- DRD2 (dopamine receptor D2): IC50 19.952 uM
- DRD3 (dopamine receptor D3): IC50 1.208 uM
- DRD4 (dopamine receptor D4): IC50 17.72 uM
- EBP (EBP cholestenol delta-isomerase): Ki 0.025 uM
- EDNRA (endothelin receptor type A): IC50 26.288 uM
- ERBB2 (erb-b2 receptor tyrosine kinase 2): IC50 9.148 uM
- FYN (FYN proto-oncogene, Src family tyrosine kinase): IC50 0.817 uM
- GMNN (geminin DNA replication inhibitor): Potency 12.9953 uM; Potency 20.5962 uM
- HRH2 (histamine receptor H2): IC50 10.555 uM
- HTR2A (5-hydroxytryptamine receptor 2A): IC50 3.59 uM
- HTR2B (5-hydroxytryptamine receptor 2B): IC50 0.923 uM
- HTR2C (5-hydroxytryptamine receptor 2C): IC50 0.404 uM
- HTR6 (5-hydroxytryptamine receptor 6): IC50 19.441 uM
- KCNH2 (potassium voltage-gated channel subfamily H member 2): IC50 1.0 uM; IC50 10.0 uM
- MC3R (melanocortin 3 receptor): IC50 12.372 uM
- MC4R (melanocortin 4 receptor): IC50 13.755 uM
- MC5R (melanocortin 5 receptor): IC50 9.497 uM
- MTOR (mechanistic target of rapamycin kinase): Potency 13.0918 uM
- OPRD1 (opioid receptor delta 1): IC50 8.014 uM
- OPRK1 (opioid receptor kappa 1): IC50 16.68 uM
- OPRM1 (opioid receptor mu 1): IC50 19.037 uM
- SIGMAR1 (sigma receptor chaperone 1): IC50 0.097 uM
- SLC6A2 (solute carrier family 6 member 2): IC50 2.271 uM
- SLC6A3 (solute carrier family 6 member 3): IC50 2.505 uM
- SLC6A4 (solute carrier family 6 member 4): IC50 2.305 uM
- TACR2 (tachykinin receptor 2): IC50 19.315 uM
